# glycosylceramide metabolic process (GO:0006677)

Organism: Homo sapiens
Source: miEAA, GO Annotations indirect mature

microRNAs (15):
hsa-miR-548c-3p, hsa-miR-6832-5p, hsa-miR-491-3p, hsa-miR-500a-5p, hsa-miR-3679-3p, hsa-miR-4668-3p, hsa-miR-4732-5p, hsa-miR-3123, hsa-miR-501-5p, hsa-miR-2355-5p, hsa-miR-1224-3p, hsa-miR-3121-3p, hsa-miR-3925-5p, hsa-miR-5009-3p, hsa-miR-4286
